# PMC6894128-12885 2019 6384 MOESM4 ESM.csv--Log-rank Test Of Immune Response Related Pathways In EGFR-MUT LGGs EGFR

Organism: Homo sapiens
Source: Enrichr library Rummagene kinases
Set type: gene sets mined from supplementary tables of open-access papers
Resource: https://rummagene.com/

Genes (1091):
A2M, AARS1, ABCA1, ABCB1, ABCE1, ABI1, ACAA1, ACHE, ACTN2, ACVR1B, ACVR2A, ACVRL1, ADAM19, ADAM9, ADAR, ADGRE1, ADM, ADORA2B, ADRA2B, ADRM1, AGER, AHCY, AHR, AKAP10, AKT1,
ALAS1, ALCAM, ALDOA, AMACR, AMD1, ANG, ANXA4, ANXA5, AP2S1, APBB1, APLNR, APLP1, APOA4, APOBEC3B, APOBEC3D, APOBEC3F, APOBEC3G, APOBEC3H, APOC1, APOL6, APOM, AQP3, AQP9, AREG, ARID5B,
ARL4A, ARRB2, ASNS, ATF3, ATOX1, ATP2A2, ATP2B1, ATP2C1, ATP6V1C1, ATP6V1F, AUTS2, AXL, B2M, B4GALT1, B4GALT5, BAK1, BANK1, BATF, BATF2, BATF3, BCAT1, BCL10, BCL2, BCL2A1, BCL2L1,
BCL2L11, BCL3, BCL6, BDKRB1, BEST1, BHLHE40, BID, BIRC2, BIRC3, BMP2, BMPR2, BPGM, BRCA1, BRPF3, BSG, BST2, BTG1, BTG2, BTG3, C1QA, C1QC, C1R, C1S, C2, C3,
C3AR1, C5AR1, C9, CA2, CALCRL, CALM1, CALM3, CAPG, CAPN3, CARTPT, CASP1, CASP3, CASP4, CASP5, CASP7, CASP8, CASP9, CBL, CBLB, CCK, CCL11, CCL13, CCL17, CCL19, CCL2,
CCL20, CCL22, CCL24, CCL4, CCL4L1, CCL4L2, CCL5, CCL7, CCL8, CCN1, CCND1, CCND2, CCND3, CCNE1, CCNL1, CCR1, CCR2, CCR4, CCR5, CCR7, CCRL2, CD14, CD1D, CD2, CD247,
CD274, CD28, CD36, CD38, CD3D, CD3E, CD3G, CD4, CD40, CD40LG, CD44, CD46, CD47, CD48, CD55, CD59, CD69, CD7, CD70, CD74, CD79A, CD79B, CD80, CD81, CD82,
CD83, CD86, CD8A, CD8B, CD8B2, CD9, CD96, CDA, CDC34, CDC42SE2, CDC5L, CDC6, CDCP1, CDH13, CDK2, CDK5R1, CDKN1A, CDKN1C, CDKN2A, CDKN2B, CDO1, CEBPB, CEBPD, CEBPG, CFB,
CFH, CFLAR, CFP, CHKA, CHST2, CIITA, CISH, CKAP4, CLCF1, CLCN2, CLEC5A, CLTB, CLU, CMKLR1, CMPK2, CNP, CNTFR, COCH, COL2A1, COL4A2, COL6A1, CP, CPM, CR1, CR1L,
CR2, CREG1, CRLF2, CRTAM, CSF1, CSF2, CSF2RA, CSF2RB, CSF3, CSF3R, CSK, CSRP1, CST7, CTLA4, CTSB, CTSC, CTSD, CTSH, CTSO, CTSS, CTSZ, CX3CL1, CXCL1, CXCL10, CXCL11,
CXCL13, CXCL2, CXCL3, CXCL5, CXCL6, CXCL9, CXCR3, CXCR6, CYB5B, CYB5R1, CYBB, CYFIP1, CYP1A1, DARS1, DCBLD2, DCPS, DDX21, DDX60, DEGS1, DENND5A, DGAT1, DGKG, DGKH, DHRS3, DHX58,
DLG4, DNTT, DOCK10, DOCK4, DOCK9, DPP4, DRAM1, DUSP1, DUSP2, DUSP4, DUSP5, DUSP6, DYRK2, DYRK3, E2F5, EBI3, ECM1, EDN1, EEF1AKMT1, EGFR, EGR1, EGR2, EGR3, EHD1, EIF1,
EIF2AK2, EIF2S3, EIF2S3B, EIF3A, EIF3D, EIF3J, EIF4E3, EIF4G3, EIF5, EIF5A, EIF5AL1, ELANE, ELF1, ELF4, EMP1, EMP3, ENO2, ENO3, ENPP1, EOMES, EPCAM, EPHX1, EPSTI1, EREG, ETFBKMT,
ETS1, ETS2, ETV4, F10, F2, F2R, F2RL1, F2RL2, F3, F5, F7, F8, FAH, FAS, FASLG, FCER1G, FCGR1A, FCGR1BP, FCGR2A, FCGR2B, FCGR2C, FCN1, FCN2, FDX1, FEN1,
FFAR2, FGF18, FGL2, FGR, FJX1, FKBP4, FLT3LG, FMO1, FN1, FOS, FOSB, FOSL1, FOSL2, FPR1, FURIN, FUT4, FYB1, FYN, FZD5, G0S2, GABARAPL1, GABARAPL3, GABBR1, GADD45A, GADD45B,
GAL, GALM, GALNT1, GATA1, GATA3, GBP1, GBP2, GBP3, GCA, GCH1, GCNT1, GEM, GFPT2, GGH, GLIPR2, GLMN, GLS, GMFB, GMPR, GNB2, GNB4, GNG2, GNGT2, GP1BA, GP9,
GPC3, GPD2, GPR132, GPR18, GPR183, GPR65, GPR83, GPX3, GPX4, GRB2, GRPEL1, GSTO1, GUCY1B1, GZMA, GZMB, GZMH, GZMK, H2AX, HAS2, HAX1, HBEGF, HCLS1, HDAC9, HERC6, HES1,
HIF1A, HIPK2, HK2, HLA-DMA, HLA-DMB, HLA-DOA, HLA-DOB, HLA-DQA1, HLA-DQA2, HLA-DRA, HLA-DRB1, HLA-DRB3, HLA-DRB4, HLA-DRB5, HMOX1, HNF4A, HNRNPU, HOPX, HPCAL4, HPN, HRH1, HSPA13, HSPA1A, HSPA2, HSPA5,
HTR7, HUWE1, HYAL2, HYCC2, ICAM1, ICAM4, ICOS, ICOSLG, ID1, ID2, IDO1, IER2, IER3, IER5, IFI27, IFI27L1, IFI27L2, IFI30, IFI35, IFI44, IFI44L, IFIH1, IFIT1, IFIT1B, IFIT2,
IFIT3, IFITM1, IFITM2, IFITM3, IFNG, IFNGR1, IFNGR2, IGF1R, IGF2R, IGFBP2, IGSF6, IKBKB, IKZF2, IKZF4, IL10, IL10RA, IL10RB, IL11, IL12A, IL12B, IL12RB1, IL13, IL13RA1, IL15, IL15RA,
IL16, IL17RA, IL17RB, IL18, IL18BP, IL18R1, IL18RAP, IL1A, IL1B, IL1R1, IL1R2, IL2, IL23A, IL27RA, IL2RA, IL2RB, IL2RG, IL33R, IL3RA, IL4, IL4R, IL6, IL6ST, IL7, IL7R,
IL9, IL9R, INHBA, INHBB, INHBE, IRAK2, IRF1, IRF2, IRF4, IRF5, IRF6, IRF7, IRF8, IRF9, IRS2, ISG15, ISG20, ISOC1, ITGA4, ITGA5, ITGA6, ITGAE, ITGAL, ITGAM, ITGAV,
ITGB2, ITGB3, ITGB7, ITGB8, ITIH1, ITIH5, ITK, JAG1, JAK2, JUN, JUNB, KCNH2, KCNIP2, KCNIP3, KCNJ2, KCNMB2, KDM6B, KIF1B, KIF2A, KLF10, KLF2, KLF4, KLF6, KLF9, KLHDC3,
KLK1, KLKB1, KLRC4-KLRK1, KLRD1, KLRK1, KRT1, KYNU, L3MBTL4, LAMB3, LAMP2, LAMP3, LAP3, LATS2, LCK, LCLAT1, LCP2, LDLR, LEPR, LGALS3, LGALS3BP, LGMN, LHX2, LIF, LIPA, LITAF,
LPAR1, LPAR6, LRIG1, LRP1, LRRC8C, LTA, LTA4H, LTB, LTBR, LTF, LY6E, LY75, LY75-CD302, LY86, LYN, LYSMD2, MAFF, MAOA, MAP2K3, MAP3K7, MAP3K8, MAP4K1, MAP6, MAPK8IP2, MAPKAPK2,
MARCKS, MARCO, MARK2, MBL2, MCL1, ME1, MEFV, MEP1A, MET, MGAT1, MMP12, MMP13, MMP14, MMP15, MMP8, MMP9, MOV10, MRPL23, MRPL3, MSC, MSR1, MSX1, MT1X, MT2A, MT3,
MTHFD2, MTIF2, MUC1, MVP, MX1, MX2, MXD1, MYD88, MYO1C, MYO1E, NCF4, NCK1, NCOA3, NCOA7, NCR1, NCS1, NDP, NDRG1, NFAT5, NFE2L2, NFIL3, NFKB1, NFKB2, NFKBIA, NFKBIE,
NFKBIZ, NINJ1, NKX2-5, NLRC5, NLRP3, NME1, NMI, NMUR1, NOD1, NOD2, NOP2, NOS2, NOTCH4, NPFFR2, NPM1, NPTX2, NPTXR, NR4A1, NR4A2, NR4A3, NRP1, NT5E, NTRK3, NUB1, NUP58,
NUP93, NXF1, OAS1, OAS2, OAS3, OASL, ODC1, OGFR, OLFM1, OLR1, ONECUT1, OPRK1, OSM, OSMR, P2RX4, P2RX7, P2RY14, P2RY2, P4HA1, PALM2AKAP2, PANX1, PARP12, PARP14, PARP2, PARP9,
PCDH7, PCLO, PCSK9, PDAP1, PDCD2L, PDE4B, PDGFB, PDGFC, PDLIM3, PDLIM5, PDP1, PDPN, PELI1, PENK, PER1, PF4, PF4V1, PFKFB3, PFKP, PFN1, PHEX, PHLDA1, PHLDA2, PHTF2, PIK3CA,
PIK3CG, PIK3R5, PIM1, PLA2G2A, PLA2G4A, PLA2G7, PLAGL1, PLAT, PLAU, PLAUR, PLCL1, PLEC, PLEK, PLG, PLIN2, PLK2, PLPP1, PLPP3, PLSCR1, PMEPA1, PML, PNP, PNPT1, PNRC1, POLE3,
POLG2, POLR2H, POU2F1, PPAT, PPIF, PPP1R15A, PPP1R2, PPP1R2B, PPP1R2P1, PPP2CB, PPP4C, PPT1, PRAF2, PRCP, PRDM4, PREP, PRF1, PRKACA, PRKCB, PRKCD, PRKCG, PRKCH, PRNP, PROCR, PROK2,
PRPF3, PRSS1, PRSS2, PRSS3, PRSS36, PRSS3P2, PSEN1, PSMA2, PSMA3, PSMB10, PSMB2, PSMB8, PSMB9, PSMC3, PSME1, PSME2, PTAFR, PTCH1, PTGER2, PTGER4, PTGIR, PTGS2, PTH1R, PTPN1, PTPN11,
PTPN2, PTPN6, PTPRC, PTPRD, PTPRE, PTRH2, PTX3, PUS1, PVR, RAB27A, RABGAP1L, RABIF, RAF1, RAPGEF6, RARS1, RASGRP1, RBCK1, RCAN1, RCE1, REG1A, REG1B, REL, RELA, RELB, RET,
RFC4, RGS1, RGS16, RHOB, RHOG, RHOH, RIGI, RIPK1, RIPK2, RNF144B, RNF19B, RNF213, RNF31, RNF4, RNH1, RORA, ROS1, RPL39, RPL3L, RPL9, RPN1, RPS19, RPS3A, RPS9, RRAD,
RRAGD, RSAD2, RTP4, RXRB, S100A1, S100A13, S100A9, SAMD9L, SAMHD1, SAT1, SCARF1, SCG3, SCN1B, SCN9A, SDC4, SECTM1, SELE, SELENOW, SELL, SELP, SEMA4D, SERPINB2, SERPINB6, SERPINB8, SERPINC1,
SERPINE1, SERPING1, SGK1, SGMS2, SH2B3, SH3BGRL2, SHE, SHOX2, SIGMAR1, SIK1, SIRT6, SIT1, SLAMF1, SLAMF7, SLC11A2, SLC16A6, SLC1A2, SLC1A5, SLC25A28, SLC25A4, SLC28A2, SLC29A2, SLC2A14, SLC2A3, SLC2A6,
SLC31A1, SLC31A2, SLC39A8, SLC4A4, SLC6A12, SLC6A8, SLC7A1, SLC7A2, SMAD3, SMPDL3A, SNN, SNX14, SNX9, SOCS1, SOCS2, SOCS3, SOCS5, SOD2, SP110, SPHK1, SPI1, SPOCK2, SPP1, SPPL2A, SPR,
SPRED2, SPRY4, SPSB1, SQSTM1, SRC, SRGN, SRI, SSPN, ST3GAL4, ST3GAL5, ST8SIA4, STAB1, STAM2, STARD3, STAT1, STAT2, STAT3, STAT4, STAT5A, STIP1, STK25, STX4, SULT1A1, SULT1A2, SULT1A3,
SULT1A4, SWAP70, SYNGR2, SYT11, TACR1, TACR3, TANK, TAP1, TAP2, TAPBP, TARS1, TCHH, TDRD7, TENT5A, TFPI2, TFRC, TGFB1, TGFB2, TGFBRAP1, TGIF1, TGM2, THY1, TIAM1, TIMP1, TIMP2,
TIPARP, TLR1, TLR2, TLR3, TLR6, TLR7, TMBIM6, TMEM140, TMPRSS6, TNC, TNF, TNFAIP2, TNFAIP3, TNFAIP6, TNFAIP8, TNFRSF12A, TNFRSF18, TNFRSF1A, TNFRSF1B, TNFRSF21, TNFRSF4, TNFRSF8, TNFRSF9, TNFSF10, TNFSF11,
TNFSF15, TNFSF9, TNIP1, TNIP2, TOR1B, TPBG, TPD52, TRAF1, TRAF2, TRAFD1, TRAT1, TRIB1, TRIM14, TRIM21, TRIM25, TRIM26, TRIP10, TSC22D1, TST, TTC39B, TUBA4A, TUBB2A, TWSG1, TXNIP, TYK2,
TYRO3, UBA7, UBE2D1, UBE2L6, UBE2N, UBE2NL, UCK2, UMPS, UPP1, UROD, USP14, USP15, USP16, USP18, USP41P, USP8, VAMP5, VAMP8, VCAM1, VCPIP1, VEGFA, VIP, WARS1, WAS, WIZ,
WLS, XAF1, XBP1, XCL1, XCL2, XPNPEP1, YKT6, YRDC, ZAP70, ZBP1, ZBTB10, ZC3H12A, ZEB1, ZFP36, ZFPM2, ZNFX1

Study: PMC6894128
